Disease: Marshall/Stickler Syndrome
Species: Homo sapiens
Database: Rat Genome Database disease ontology annotations
Identifier: DOID:9005570
Parent terms: is a Stickler syndrome; is a Marshall syndrome
Evidence codes: IAGP association of genotype and phenotype

Genes annotated directly (1):
- COL11A1 (collagen type XI alpha 1 chain): IAGP from ClinVar
